Organism: Homo sapiens
Source: Harmonizome dataset DGIdb Drug Targets 2026
Set type: drug
Association: protein-drug associations by data aggregation and curation
Measurement: association by data aggregation

Genes (12):
OCRL, SLC26A8, AK2, AK4, ABCC10, NME2, NME1, OCA2, ABCC3, ABCC2, ABCC1, ABCG2

Gene set: TENOFOVIR
Link: https://dgidb.org/results?searchType=drug&searchTerms=TENOFOVIR
